GO0043627 response to estrogen stimulus
Rattus norvegicus, miEAA, miRWalk GO mature

microRNAs (13):
- rno-let-7d-5p
- rno-miR-494-3p
- rno-miR-122-5p
- rno-miR-290
- rno-miR-15b-5p
- rno-let-7e-5p
- rno-miR-1-3p
- rno-miR-16-5p
- rno-let-7e
- rno-let-7a-5p
- rno-miR-29b-3p
- rno-miR-15a-5p
- rno-miR-322-5p
